Gene set: Clidinium
Species: Homo sapiens
Database: Harmonizome dataset HMDB Metabolites of Enzymes
Description: The ester resulting from formal condensation of benzilic acid and 3-hydroxy-1-methyl-1-azoniabicyclo[2.2.2]octane. It is used, generally as the bromide, for the symptomatic treatment of peptic ulcer disease and also to help relieve abdominal or stomach spasms or cramps due to colicky abdominal pain, diverticulitis, and irritable bowel syndrome. (Chemical Entities of Biological Interest Ontology, CHEBI_3743)
Link: http://www.hmdb.ca/metabolites/HMDB14909
Set type: metabolite
Association: protein-metabolite associations by manual literature curation
Measurement: association by literature curation

Genes (1):
CHRM1
